GO term: negative regulation of bone resorption
Species: Bos taurus
Database: Gene Ontology annotations
Description: Any process that stops, prevents, or reduces the frequency, rate or extent of bone resorption.
Identifier: GO:0045779
Synonyms: down regulation of bone resorption; down-regulation of bone resorption; downregulation of bone resorption
Parent terms: is a regulation of bone resorption; is a negative regulation of bone remodeling
Regulates: negatively regulates bone resorption
Aspect: biological process
Evidence codes: IBA biological aspect of ancestor; IEA electronic annotation; ISS sequence or structural similarity

Genes annotated directly (5):
- GPR137 (G protein-coupled receptor 137): involved in, IBA
- UBASH3B (ubiquitin associated and SH3 domain containing B): involved in, IBA
- DUSP18 (dual specificity phosphatase 18): involved in, IEA; ISS
- CARTPT (CART prepropeptide): involved in, IBA; IEA
- GPR137B (G protein-coupled receptor 137B): involved in, IBA
